# visceral myopathy 2

Organism: Homo sapiens
Source: GenCC gene-disease validity submissions

Genes (1):
- MYH11 (myosin heavy chain 11): limited (autosomal recessive, Ambry Genetics); limited (autosomal dominant, Labcorp Genetics (formerly Invitae)) PMID:31389005 PMID:31944481

Identifier: MONDO:0859157
